Organism: Homo sapiens
Source: Harmonizome dataset Pathway Commons Protein-Protein Interactions
Set type: interacting protein
Association: protein-protein associations from low-throughput or high-throughput protein-protein interaction data
Measurement: association by data aggregation

Genes (31):
- IL12A (interleukin 12A)
- IL12B (interleukin 12B)
- IL12RB2 (interleukin 12 receptor subunit beta 2)
- IL1B (interleukin 1 beta)
- IL23A (interleukin 23 subunit alpha)
- IL23R (interleukin 23 receptor)
- IL4 (interleukin 4)
- IRS1 (insulin receptor substrate 1)
- IRS2 (insulin receptor substrate 2)
- JAK3 (Janus kinase 3)
- LCK (LCK proto-oncogene, Src family tyrosine kinase)
- NFKB1 (nuclear factor kappa B subunit 1)
- NFKB2 (nuclear factor kappa B subunit 2)
- NFKBIA (NFKB inhibitor alpha)
- NOS2 (nitric oxide synthase 2)
- PIK3CA (phosphatidylinositol-4,5-bisphosphate 3-kinase catalytic subunit alpha)
- PIK3CB (phosphatidylinositol-4,5-bisphosphate 3-kinase catalytic subunit beta)
- PIK3R1 (phosphoinositide-3-kinase regulatory subunit 1)
- RELA (RELA proto-oncogene, NF-kB subunit)
- RELB (RELB proto-oncogene, NF-kB subunit)
- SHC1 (SHC adaptor protein 1)
- SLA2 (Src like adaptor 2)
- SNRPD3 (small nuclear ribonucleoprotein D3 polypeptide)
- SOS1 (SOS Ras/Rac guanine nucleotide exchange factor 1)
- SOS2 (SOS Ras/Rho guanine nucleotide exchange factor 2)
- STAT1 (signal transducer and activator of transcription 1)
- STAT3 (signal transducer and activator of transcription 3)
- STAT4 (signal transducer and activator of transcription 4)
- STAT5A (signal transducer and activator of transcription 5A)
- STAT6 (signal transducer and activator of transcription 6)
- TYK2 (tyrosine kinase 2)

Gene set: IL12RB1
interleukin 12 receptor, beta 1. The protein encoded by this gene is a type I transmembrane protein that belongs to the hemopoietin receptor superfamily. This protein binds to interleukine 12 (IL12) with a low affinity, and is thought to be a part of IL12 receptor complex. This protein forms a disulfide-linked oligomer, which is required for its IL12 binding activity. The coexpression of this and IL12RB2 proteins was shown to lead to the formation of high-affinity IL12 binding sites and reconstitution of IL12 dependent signaling. Mutations in this gene impair the development of interleukin-17-producing T lymphocytes and result in increased susceptibility to mycobacterial and Salmonella infections. Alternative splicing results in multiple transcript variants. [provided by RefSeq, Feb 2014] (NCBI Entrez Gene Database, 3594)
Link: http://www.ncbi.nlm.nih.gov/gene/3594
